chromosome localization
Gallus gallus, Gene Ontology annotations

Any process in which a chromosome is transported to, or maintained in, a specific location.

Identifier: GO:0050000
Synonyms: chromosome localisation; establishment and maintenance of chromosome localization; establishment and maintenance of chromosome position
Parent terms: is a organelle localization
Child terms with annotated genes: telomere localization (7); chromosome movement towards spindle pole (3); metaphase chromosome alignment (59); chromosome localization to nuclear envelope involved in homologous chromosome segregation (5); chromosome attachment to the nuclear envelope (6); microtubule plus-end directed mitotic chromosome migration (1)
Aspect: biological process
Evidence codes: IBA biological aspect of ancestor

Genes annotated directly (2):
- NDEL1 (nudE neurodevelopment protein 1 like 1): involved in, IBA
- NDE1 (nudE neurodevelopment protein 1): involved in, IBA

Further genes annotated to more specific terms (68):
MAPRE1, XRCC4, CHMP1B, CDT1, DCTN2, CHMP7, CHMP3, SPDL1, SUN1, TRAPPC12, VPS4A, ABRAXAS2, A0A8V1AD62, MAJIN, CHAMP1, FBXO47, RB1, RRS1, SPICE1, H3-3B, CHMP2B, SKA3, LOC121107213, KNL1, SPC25,
CDCA8, CUL3, NUP98, EML3, ZNF207, LOC121107214, NDC80, RAB11A, INCENPL, PINX1, NUP160, CDC23, MIS12, CEP57, LOC107057197, BECN1, CCDC66, CENPC, CENPQ, ABRAXAS1, TERB1, KIF14, TTK, CHMP5, NUDC,
NUF2, NUP62CL, SEH1L, CHMP2A, CHMP4C, TEX14, KIF18A, MEIOC, CDCA9, VPS4B, A0A8V0ZMC9, PIBF1, RAB24, CENPE, INCENP, KIF18B, MAP1S, CENPF
